regulation of nodal signaling pathway involved in determination of lateral mesoderm left/right asymmetry
Homo sapiens, miEAA, miRPathDB GO Biological process mature

microRNAs (1):
- hsa-miR-4313
